Gene list: 12782714-TableS3b
Species: Homo sapiens
Database: Enrichr library GeneSigDB
Study: PMID:12782714
Set type: gene signatures transcribed from tables of published papers
Resource: https://pubmed.ncbi.nlm.nih.gov/22110038/

Genes (22):
S100A12, LYN, CASP1, S100A1, DYSF, SULT1A3, CDKN1C, RNASE2, ASGR2, CD36, RNPEP, EFNB3, IMPA2, FCN2, SIGLEC5, CD1D, CSF3R, CYP4F2, KLF4, TUBB1, MNDA, NFE2
